Organism: Homo sapiens
Source: Harmonizome dataset HuGE Navigator Gene-Phenotype Associations
Set type: phenotype
Association: gene-phenotype associations by automated GWAS curation
Measurement: genetic association by text-mining

Genes (9):
ACE AGT CRELD1 FBN1 HLA-DQB1 HLA-DRB1 MMP1 MMP3 TGFB1

Gene set: Mitral Valve Insufficiency
